# Ccdc24

Organism: Mus musculus
Source: miEAA, NPInter mature

microRNAs (7):
mmu-miR-17-3p mmu-miR-20b-3p mmu-miR-216b-5p mmu-miR-362-3p mmu-miR-466h-5p mmu-miR-466j mmu-miR-542-3p
